Organism: Homo sapiens
Source: Human Phenotype Ontology gene annotations

Genes with this phenotype in their diseases (39):
- CFAP58 (cilia and flagella associated protein 58): spermatogenic failure 49 (OMIM:619144, 5/5)
- DNHD1 (dynein heavy chain domain 1): spermatogenic failure 65 (OMIM:619712, 5/6)
- ARMC2 (armadillo repeat containing 2): spermatogenic failure 38 (OMIM:618433, 4/5)
- CFAP57 (cilia and flagella associated protein 57): spermatogenic failure 95 (OMIM:620917, 1/2)
- SSX1 (SSX family member 1): spermatogenic failure, X-linked, 5 (OMIM:301099, 5/5)
- STK33 (serine/threonine kinase 33): spermatogenic failure 93 (OMIM:620849, 3/3)
- CFAP91 (cilia and flagella associated protein 91): spermatogenic failure 51 (OMIM:619177, 6/6)
- CFAP43 (cilia and flagella associated protein 43): spermatogenic failure 19 (OMIM:617592, 3/3)
- KCNU1 (potassium calcium-activated channel subfamily U member 1): spermatogenic failure 79 (OMIM:620196, 1/1)
- DNAH17 (dynein axonemal heavy chain 17): spermatogenic failure 39 (OMIM:618643)
- SPACA1 (sperm acrosome associated 1): spermatogenic failure 85 (OMIM:620490, 1/1)
- LRRC23 (leucine rich repeat containing 23): spermatogenic failure 92 (OMIM:620848, 1/1)
- CFAP47 (cilia and flagella associated protein 47): spermatogenic failure, X-linked, 3 (OMIM:301059, 4/4)
- CFAP44 (cilia and flagella associated protein 44): spermatogenic failure 20 (OMIM:617593, 1/1)
- TTC29 (tetratricopeptide repeat domain 29): spermatogenic failure 42 (OMIM:618745)
- CFAP65 (cilia and flagella associated protein 65): spermatogenic failure 40 (OMIM:618664)
- DNAH2 (dynein axonemal heavy chain 2): spermatogenic failure 45 (OMIM:619094, 4/4)
- DNAH1 (dynein axonemal heavy chain 1): spermatogenic failure 18 (OMIM:617576, 7/7)
- AK7 (adenylate kinase 7): spermatogenic failure 27 (OMIM:617965, 2/2)
- CFAP251 (cilia and flagella associated protein 251): spermatogenic failure 33 (OMIM:618152, 6/6)
- SPEF2 (sperm flagellar and cilia associated 2): spermatogenic failure 43 (OMIM:618751)
- CYLC1 (cylicin 1): X-linked spermatogenic failure 8 (OMIM:301119, 1/1)
- QRICH2 (glutamine rich 2): spermatogenic failure 35 (OMIM:618341, 2/2)
- DNAH8 (dynein axonemal heavy chain 8): spermatogenic failure 46 (OMIM:619095, 4/4)
- DNAH10 (dynein axonemal heavy chain 10): spermatogenic failure 56 (OMIM:619515, 5/5)
- DRC1 (dynein regulatory complex subunit 1): spermatogenic failure 80 (OMIM:620222, 2/2)
- CFAP206 (cilia and flagella associated protein 206): spermatogenic failure 102 (OMIM:621387, 1/1)
- DNAH7 (dynein axonemal heavy chain 7): ciliary dyskinesia, primary, 50 (OMIM:620356, 1/1)
- CFAP54 (cilia and flagella associated protein 54): spermatogenic failure 98 (OMIM:621124, 1/2)
- CFAP74 (cilia and flagella associated protein 74): ciliary dyskinesia, primary, 49, without situs inversus (OMIM:620197, 2/2)
- CATIP (ciliogenesis associated TTC17 interacting protein): spermatogenic failure 54 (OMIM:619379, 2/2)
- WDR19 (WD repeat domain 19): spermatogenic failure 72 (OMIM:619867, 1/1)
- FSIP2 (fibrous sheath interacting protein 2): spermatogenic failure 34 (OMIM:618153, 4/4)
- DNAH12 (dynein axonemal heavy chain 12): spermatogenic failure 100 (OMIM:621209, 7/8)
- CCDC146 (coiled-coil domain containing 146): spermatogenic failure 94 (OMIM:620850, 2/2)
- AKAP3 (A-kinase anchoring protein 3): spermatogenic failure 82 (OMIM:620353, 2/2)
- CFAP69 (cilia and flagella associated protein 69): spermatogenic failure 24 (OMIM:617959)
- CFAP61 (cilia and flagella associated protein 61): spermatogenic failure 84 (OMIM:620409, 9/9)
- USP26 (ubiquitin specific peptidase 26): spermatogenic failure, X-linked, 6 (OMIM:301101, 2/2)

Genes in whose patients this phenotype was looked for and not seen (1):
- AK9 (adenylate kinase 9): spermatogenic failure 89 (OMIM:620705, 0/5)

Phenotype: Coiled sperm flagella
Sperm cells whose flagella are twisted (coiled).
Identifier: HP:0032560
Parent terms: is a Abnormal sperm tail morphology
